Gene list: PC14
Species: Homo sapiens
Database: Harmonizome dataset DepMap CRISPR Gene Dependency
Description: Lung Adenocarcinoma cell line (Cancer Dependency Map)
Link: https://depmap.org/portal/cell_line/ACH-000030
Set type: cell line
Association: gene-cell line associations by sensitivity of cell line to gene knockdown
Measurement: relative cell proliferation

Genes (209):
CYB5A, CYB5R3, BACH1, SENP8, MYO10, TP53, HAS1, USP54, UBE2F, DNAL4, DCUN1D1, CDH23, MYOZ1, DUSP13B, UNC5B, SEC23B, MTR, INSL3, PLA2G12B, NODAL, ASB3, ACTR1B, FLOT2, SLC18A3, ZDHHC5,
MPI, ZNF697, LRRC20, KDM4A, NLRP4, ALAD, EPN1, TET1, ZNF503, CALM2, MPST, SEC24C, PEDS1, PPOX, ALAS1, GDF2, OGDHL, DUSP29, NEUROG3, SLC30A10, ANXA8, NUDT13, CDC42EP5, SEC31A, SLTM,
GPSM2, MMACHC, DRG2, FBXO10, SPRING1, CFAP70, PEX2, PSAP, TPK1, C1QL4, PEX26, TARM1, SLC16A8, TACR2, ZNF32, FKBPL, CCDC106, HMBS, HSD17B4, GPRIN2, LILRB2, UNC45A, ABCA12, ZNF417, ANTXRL,
CAMSAP3, PTPRH, DNAJB12, TSPAN15, ANXA7, KCNJ4, ZNF524, BAIAP2L2, ZSWIM8, GATA3, MACROH2A2, TEAD3, ACOX1, FPR2, STK40, COL13A1, SH3BP1, MAFF, SHISA9, WASHC2C, ANXA8L1, RBP3, ANK3, CIMIP4, CCDC144A,
ACSL4, SPOCK2, CCS, GAL3ST3, PPCDC, FLOT1, TYSND1, RIC8A, DSP, PEX10, PEX6, FADS2, GGA1, LAIR1, TECR, NEDD9, TMEM127, DCAF15, CBY1, NDST2, MYPN, PALD1, CSDC2, ANAPC16, CTNNA3,
ANKRD23, TMEM14B, SLC33A1, MAT1A, SOCS5, PDLIM7, EGFR, TNNI3, HSPBP1, COMTD1, ADAT2, DET1, ZNF2, ZNF219, TGIF1, TNS3, NPFFR1, ITGA2B, GNB2, CERS2, LEMD2, ZNF765, FAAH, SSC5D, LYSET,
PEX12, TBATA, TEAD1, MYBPC3, RAB2B, SYNPO2L, RASSF4, TGM7, MARK2, SREBF1, HNRNPF, CHST10, WDR4, HDAC6, SPANXB1, SHC1, SLC25A16, ANKLE1, TMEM247, GLMN, MICALL1, P4HA1, MFNG, MAEA, GRHL2,
DESI1, ASCC1, VPS35L, LAIR2, ZNF667, SGMS1, ZFP28, DEPP1, TPPP2, ZNF239, GNA13, FUBP1, TRAPPC13, PATJ, SKOR1, B3GNT2, SMARCC1, DLG5, ANKRD34A, CAMSAP2, PDCL3, DNAJC18, EIF4EBP2, OR1M1, FAM177B,
COX6B2, SPAG5, RABIF, EIF5AL1, PPP1R12C, MTHFD1, RGR, PLK3, UAP1
